Hydatidiform Mole, Recurrent, 1
Homo sapiens, Rat Genome Database disease ontology annotations

A hydatidiform mole is an abnormal pregnancy characterized by hydropic placental villi, trophoblastic hyperplasia, and poor fetal development. Familial recurrent hydatidiform mole is an autosomal recessive condition in which women experience recurrent pregnancy losses, predominantly complete hydatidiform mole (CHM). However, unlike sporadic CHMs, which are androgenetic with 2 paternal chromosome complements, CHMs associated with familial recurrence are genetically biparental in origin with both a maternal and a paternal contribution to the genome. Recurrent hydatidiform mole-1 (HYDM1) is caused by homozygous or compound heterozygous mutation in the NLRP7 gene on chromosome 19q13. (OMIM)

Identifier: DOID:9003652
Synonyms: HYDM1
Parent terms: is a Hydatidiform Mole
Evidence codes: IAGP association of genotype and phenotype

Genes annotated directly (1):
- NLRP7 (NLR family pyrin domain containing 7): IAGP from ClinVar; IAGP from OMIM; IAGP from ClinVar PMID:21659348; 3 more
